Hyperphosphatemic Familial Tumoral Calcinosis 2
Homo sapiens, Rat Genome Database disease ontology annotations

Identifier: DOID:9007069
Synonyms: HFTC2
Parent terms: is a hyperphosphatemic familial tumoral calcinosis
Evidence codes: IAGP association of genotype and phenotype

Genes annotated directly (1):
- FGF23 (fibroblast growth factor 23): IAGP from ClinVar; IAGP from OMIM; IAGP from ClinVar PMID:11062477; 2 more
